Organism: Homo sapiens
Source: Enrichr library GWAS Catalog 2025
Set type: genes mapped to variants associated with a trait
Resource: https://www.ebi.ac.uk/gwas

Genes (113):
- CDKN2C (cyclin dependent kinase inhibitor 2C)
- PPM1J (protein phosphatase, Mg2+/Mn2+ dependent 1J)
- PABPC4 (poly(A) binding protein cytoplasmic 4)
- SLC39A1 (solute carrier family 39 member 1)
- WLS (Wnt ligand secretion mediator)
- CZIB (CXXC motif containing zinc binding protein)
- MICOS10 (mitochondrial contact site and cristae organizing system subunit 10)
- MAST2 (microtubule associated serine/threonine kinase 2)
- SCAMP3 (secretory carrier membrane protein 3)
- SSBP3 (single stranded DNA binding protein 3)
- KRTCAP2 (keratinocyte associated protein 2)
- CDC20 (cell division cycle 20)
- CREB3L4 (cAMP responsive element binding protein 3 like 4)
- CRTC2 (CREB regulated transcription coactivator 2)
- SYT11 (synaptotagmin 11)
- MICOS10-NBL1 (MICOS10-NBL1 readthrough)
- MUC1 (mucin 1, cell surface associated)
- PIK3R3 (phosphoinositide-3-kinase regulatory subunit 3)
- MED8 (mediator complex subunit 8)
- RPS27 (ribosomal protein S27)
- DPM3 (dolichyl-phosphate mannosyltransferase subunit 3, regulatory)
- GON4L (gon-4 like)
- CAPZB (capping actin protein of muscle Z-line subunit beta)
- RIT1 (Ras like without CAAX 1)
- EFNA4 (ephrin A4)
- ST7L (suppression of tumorigenicity 7 like)
- CPT2 (carnitine palmitoyltransferase 2)
- KLHL27 (kelch like family member 27)
- KCNN3 (potassium calcium-activated channel subfamily N member 3)
- DMRTA2 (DMRT like family A2)
- UBAP2L (ubiquitin associated protein 2 like)
- CA14 (carbonic anhydrase 14)
- ADAMTSL4 (ADAMTS like 4)
- FOXD2 (forkhead box D2)
- HAX1 (HCLS1 associated protein X-1)
- MRPS21 (mitochondrial ribosomal protein S21)
- CCDC17 (coiled-coil domain containing 17)
- MACF1 (microtubule actin crosslinking factor 1)
- ARHGEF2 (Rho/Rac guanine nucleotide exchange factor 2)
- EFNA1 (ephrin A1)
- FDPS (farnesyl diphosphate synthase)
- EFNA3 (ephrin A3)
- DCST1 (DC-STAMP domain containing 1)
- MAGOH (mago homolog, exon junction complex subunit)
- RHOC (ras homolog family member C)
- LRP8 (LDL receptor related protein 8)
- HYI (hydroxypyruvate isomerase (putative))
- BMP8A (bone morphogenetic protein 8a)
- SDHB (succinate dehydrogenase complex iron sulfur subunit B)
- TEX46 (testis expressed 46)
- NUP210L (nucleoporin 210 like)
- NBL1 (NBL1, DAN family BMP antagonist)
- JTB (jumping translocation breakpoint)
- PRDM16 (PR/SET domain 16)
- ADAM15 (ADAM metallopeptidase domain 15)
- TPM3 (tropomyosin 3)
- DAB1 (DAB adaptor protein 1)
- CFAP141 (cilia and flagella associated protein 141)
- PRKCZ (protein kinase C zeta)
- WARS2 (tryptophanyl tRNA synthetase 2, mitochondrial)
- ASH1L (ASH1 like histone lysine methyltransferase)
- PRPF3 (pre-mRNA processing factor 3)
- RXFP4 (relaxin family peptide/INSL5 receptor 4)
- TMEM69 (transmembrane protein 69)
- PKLR (pyruvate kinase L/R)
- MPL (MPL proto-oncogene, thrombopoietin receptor)
- HCN3 (hyperpolarization activated cyclic nucleotide gated potassium channel 3)
- DAP3 (death associated protein 3)
- CROCC (ciliary rootlet coiled-coil, rootletin)
- CMPK1 (cytidine/uridine monophosphate kinase 1)
- RPRD2 (regulation of nuclear pre-mRNA domain containing 2)
- NASP (nuclear autoantigenic sperm protein)
- TIE1 (tyrosine kinase with immunoglobulin like and EGF like domains 1)
- KDM1A (lysine demethylase 1A)
- INTS3 (integrator complex subunit 3)
- DENND4B (DENN domain containing 4B)
- ELOVL1 (ELOVL fatty acid elongase 1)
- THBS3 (thrombospondin 3)
- APH1A (aph-1A gamma-secretase subunit)
- SLC27A3 (solute carrier family 27 member 3)
- SZT2 (SZT2 subunit of KICSTOR complex)
- CLK2 (CDC like kinase 2)
- ROR1 (ROR family WNT receptor 1)
- SLC50A1 (solute carrier family 50 member 1)
- FAF1 (Fas associated factor 1)
- TBX15 (T-box transcription factor 15)
- CIART (circadian associated repressor of transcription)
- MFAP2 (microfibril associated protein 2)
- FOXE3 (forkhead box E3)
- LUZP1 (leucine zipper protein 1)
- GATAD2B (GATA zinc finger domain containing 2B)
- RUSC1 (RUN and SH3 domain containing 1)
- YY1AP1 (YY1 associated protein 1)
- RAB13 (RAB13, member RAS oncogene family)
- MTX1 (metaxin 1)
- HTR1D (5-hydroxytryptamine receptor 1D)
- ATP13A2 (ATPase cation transporting 13A2)
- MOV10 (Mov10 RNA helicase)
- GPBP1L1 (GC-rich promoter binding protein 1 like 1)
- LMNA (lamin A/C)
- KHDC4 (KH domain containing 4, pre-mRNA splicing factor)
- MSTO1 (misato mitochondrial distribution and morphology regulator 1)
- AKR1A1 (aldo-keto reductase family 1 member A1)
- LACTBL1 (lactamase beta like 1)
- TRIM46 (tripartite motif containing 46)
- ENTREP3 (endosomal transmembrane epsin interactor 3)
- TARS2 (threonyl-tRNA synthetase 2, mitochondrial)
- STIL (STIL centriolar assembly protein)
- DCST2 (DC-STAMP domain containing 2)
- COL11A1 (collagen type XI alpha 1 chain)
- WNT2B (Wnt family member 2B)
- ECM1 (extracellular matrix protein 1)
- CAPZA1 (capping actin protein of muscle Z-line subunit alpha 1)

Gene list: CORTICAL THICKNESS (MIN-P)
